Gene set: RKN
Species: Homo sapiens
Database: Harmonizome dataset Sanger Dependency Map Cancer Cell Line Proteomics
Description: cell line derived from soft_tissue (Cancer Cell Line Encyclopedia)
Link: https://cellmodelpassports.sanger.ac.uk/passports/SIDM00353
Set type: cell line
Association: gene-cell line associations by differential expression of genes across cell lines
Measurement: protein expression by mass spectrometry

Higher abundance (99):
ACOT8 ALOX5AP AP1S2 AP2A2 AP2B1 AP2M1 APOLD1 ARNT ATAD3B ATF2 ATL3 BLM CDCP1 CEBPB CMAS DDX18 DDX27 DDX50 DLST DNM1L DZIP3 EHD4 ERGIC2 ERGIC3 FGB
FN1 FN3KRP FUT8 GCLC GNAI3 GNAS GNB1 GNL2 GOLT1B GPN1 GPX8 GTPBP4 GXYLT1 HM13 IKBIP IL13RA2 JUN KRT9 LINC01600 LPCAT4 LYN MAN2A1 MAVS MESTP1 MMP1
MMP14 MMP27 MTCH2 MTND2P3 MXRA7 MYO1B MYO1C NOC2L NRAS NRP2 NT5DC2 NUB1 NUMB OSTC PDXP PHB2 PLGRKT PPFIBP1 PPM1B PTPN1 RAB3B RAB8B RALA RBM19 RCL1
RDH11 RECQL RP2 RRAS2 RSRC2 SCFD1 SEC22B SEC61B SEC61G SLC16A3 SLC4A7 SNAP23 STAU2 STX8 SYT6 TFRC TMED2 TMED7 TMEM214 TMEM33 TUBB6 TXN2 WAPL YARS2

Lower abundance (98):
SLC9D1, HTATSF1, MYO7A, RANBP3, HYPK, AK2, ARMC8, KRTCAP3, TIMM8B, UQCRH, SARNP, DENND4C, ZC3H7A, CEP41, EIF2B2, VPS37B, INTS12, DBR1, TES, TPD52, MPPE1, RBM26, MEPCE, CALCOCO2, CASP7,
SNX15, ADD3, C11orf58, SNAPIN, FNIP2, CDK16, FAM120C, SET, IGBP1, ASPSCR1, PPP1R8, SEC23B, MRI1, HDIP1, COASY, ITSN2, FHOD1, OGFOD1, TOR2A, NUDT3, OARD1, SAP130, LSM4, ISOC2, HIP1R,
URI1, KIF1B, RNF167, DRC11, SRSF2, PITPNB, BIRC6, ASH2L, LSM7, CHMP1A, CASC3, NFYB, GTF2A1, FANCD2, ANP32E, RABEPK, GLA, ASS1, PDE6D, OTUD6B, ROCK2, CMTR1, IRF2BP2, PDXDC1, TTC9C,
NFATC2IP, RAB11FIP1, TAF12, PPM1G, SETD7, LSM2, IWS1, LARP7, GUK1, THUMPD1, C1orf122, MED25, MBD1, DDHD2, APPL1, CDC26, CDK9, HNRNPLL, ATN1, ORC6, POLR3F, TBCC, ST3GAL6
